Organism: Homo sapiens
Source: Enrichr library Rare Diseases AutoRIF ARCHS4 Predictions
Set type: genes associated with a disease
Resource: https://amp.pharm.mssm.edu/geneshot/

Genes (200):
SLC7A1, ACIN1, HCFC1, LONP1, HDGF, GANAB, TUBB4B, SNX33, UPF1, LIMA1, MOGS, HMGXB3, BLTP2, AC079776.4, CHPF, IPO7, MYBBP1A, KRT16P6, PFKP, NDST1, ATXN2L, PHRF1, ITPR3, SYMPK, ACTN1,
NUP188, SMTN, CENPB, SMPD4, TRRAP, TMEM63B, E2F1, LAMC1, ANLN, NIBAN2, MYOF, EIF3B, HDLBP, SMC1A, MICAL3, NSD2, FOXM1, DAG1, ADIPOR2, HNRNPUL1, TRIM29, LAMB3, RNF40, LRRC59, TICRR,
MPRIP, ACTN4, POFUT1, ITGA6, NOP9, LAMC2, NELFB, FKBP10, URB1, ABL1, SLC12A4, CD151, CYFIP1, VARS1, GNAT1, RRBP1, TEAD1, LAMB2, NPLOC4, BMP1, CLUH, CNOT12, PLOD1, FLNA, UBR4,
TRIM28, BAG6, POLD1, SENP3, NFE2L1, PLXNB2, ARFGAP1, HUWE1, PRC1, LSS, MYO1C, MYBL2, RANGAP1, ITGB5, TRAF7, KIFC3, ZC3H7B, SLC39A7, DVL3, TCF19, ZDHHC5, KDM5C, SUPT6H, KIRREL1, ATN1,
EIF4G1, CHD4, TRIO, PHLDA3, TPX2, CAD, TKT, AKT1, IQGAP3, CAPNS1, ICMT, PRKDC, FLNB, PLXNA1, AMOTL1, KHSRP, SH3PXD2A, SSX5, MYO1E, RTEL1, SEC61A1, SSRP1, SLC16A3, GCN1, FLII,
MCM4, KPNB1, GTF3C1, KIFC1, MAP3K6, HNRNPL, ITGA3, PTBP1, PES1, CEP170B, ILF3, CTNNA1, ANKRD52, EVC, TAOK2, NACC1, GPC1, MICALL1, MCM2, EPB41L2, SCAF1, INTS1, U2AF2, AHNAK2, PIEZO1,
RP11-692M12.5, SLC4A2, GALNT2, DYNC1H1, EXT2, MAN1B1, SEC16A, NCOR2, DDB1, SRCAP, NCAPD2, POLR2A, ESPL1, DDX11, CDC42BPB, LAMA3, INF2, PKM, SDC1, UBE3C, ABCC1, CHPF2, PLEC, ATAD2, LMNB2,
TONSL, INCENP, INPPL1, DHX37, NCLN, LRP5, CEP55, SMG5, SFN, SCRIB, LMNA, ERF, PRPF8, ATAD3A, RACGAP1, SNRNP200, PTPN14, GPR107, RPTOR, PRRC2A, CRTAP, AP3D1, SHC1, NOMO1, GIPC1

Gene set: Corneal dystrophy Thiel Behnke type
